Organism: Homo sapiens
Source: Enrichr library WikiPathways 2024 Human
Set type: genes taking part in a curated pathway
Resource: https://www.wikipathways.org/

Genes (9):
AKR1A1, AKR1C1, AKR1C2, AKR1C3, AKR1C4, CYP1A1, CYP1B1, CYP3A4, EPHX1

Gene list: Benzo A Pyrene Metabolism WP696
